Organism: Rattus norvegicus
Source: Rat Genome Database disease ontology annotations
Evidence codes: ISO sequence orthology

Genes annotated directly (1):
- Chchd10 (coiled-coil-helix-coiled-coil-helix domain containing 10): ISO from OMIM; ISO from ClinVar PMID:25113787

Disease: spinal muscular atrophy, Jokela type
A spinal muscular atrophy that is characterized by adult-onset of muscle cramps and fasciculations affecting the proximal and distal muscles of the upper and lower limbs and that has material basis in heterozygous mutation in the CHCHD10 gene on chromosome 22q11.
Identifier: DOID:0081356
Synonyms: SMAJ
Parent terms: is a autosomal dominant disease; is a spinal muscular atrophy
